GO term: spleen development
Species: Gallus gallus
Database: Gene Ontology annotations
Description: The process whose specific outcome is the progression of the spleen over time, from its formation to the mature structure. The spleen is a large vascular lymphatic organ composed of white and red pulp, involved both in hemopoietic and immune system functions.
Identifier: GO:0048536
Parent terms: is a hematopoietic or lymphoid organ development
Aspect: biological process
Evidence codes: IEA electronic annotation; IEP expression pattern; ISS sequence or structural similarity

Genes annotated directly (3):
- TGFB3 (transforming growth factor beta 3): involved in, IEP PMID:9151404
- TCF21 (transcription factor 21): involved in, ISS
- TGFB2 (transforming growth factor beta 2): involved in, IEP PMID:9151404

Genes annotated directly: involved in, IEA (7):
ADAM17, CDH17, NFKBIZ, BAP1, NKX2-5, PCID2, FADD
